microRNA set: LINC00338
Species: Homo sapiens
Database: miEAA, NPInter mature

microRNAs (40):
- hsa-miR-103a-2-5p
- hsa-miR-106a-3p
- hsa-miR-106b-3p
- hsa-miR-134-5p
- hsa-miR-138-2-3p
- hsa-miR-139-3p
- hsa-miR-149-3p
- hsa-miR-154-3p
- hsa-miR-186-3p
- hsa-miR-18a-3p
- hsa-miR-18b-5p
- hsa-miR-192-3p
- hsa-miR-19b-1-5p
- hsa-miR-214-5p
- hsa-miR-215-5p
- hsa-miR-217-5p
- hsa-miR-27b-3p
- hsa-miR-3064-3p
- hsa-miR-342-3p
- hsa-miR-373-3p
- hsa-miR-377-3p
- hsa-miR-4458
- hsa-miR-4500
- hsa-miR-452-3p
- hsa-miR-455-3p
- hsa-miR-4676-3p
- hsa-miR-4735-5p
- hsa-miR-485-3p
- hsa-miR-486-3p
- hsa-miR-487a-3p
- hsa-miR-487b-3p
- hsa-miR-488-3p
- hsa-miR-491-3p
- hsa-miR-495-3p
- hsa-miR-539-3p
- hsa-miR-542-3p
- hsa-miR-5688
- hsa-miR-6504-3p
- hsa-miR-665
- hsa-miR-892c-3p
